angiopathy
Homo sapiens, Harmonizome dataset GeneRIF Biological Term Annotations

Set type: biological term
Association: gene-biological term associations from literature-supported statements describing functions of genes
Measurement: association by literature curation

Genes (26):
ABCB1, ADM, AOC3, APOA1, APOE, APP, AQP1, AQP4, BRCC3, COL4A1, CST3, FNDC5, HLA-A, HLA-B, HLA-DQB1, HLA-DRB1, HSPB8, IDE, LRP1, MBP, MME, PRNP, PSEN1, TGM1, TGM2,
TTR
